# glutamate secretion

Organism: Rattus norvegicus
Source: Gene Ontology annotations
Aspect: biological process
Evidence codes: IDA direct assay; IEA electronic annotation; ISO sequence orthology; ISS sequence or structural similarity

The controlled release of glutamate by a cell. The glutamate is the most abundant excitatory neurotransmitter in the nervous system.

Genes annotated directly (6):
- Gja1 (gap junction protein, alpha 1): involved in, ISO
- Kcnk1 (potassium two pore domain channel subfamily K member 1): involved in, ISS; IEA; ISO
- Kcnk2 (potassium two pore domain channel subfamily K member 2): involved in, IDA PMID:23021213; ISO
- Grm2 (glutamate metabotropic receptor 2): involved in, IDA PMID:15993439
- Best1 (bestrophin 1): involved in, ISO
- Trpv1 (transient receptor potential cation channel, subfamily V, member 1): involved in, IDA PMID:18480286

Genes annotated directly: acts upstream of or within, ISO (7):
Apba1, Bdnf, Gipc1, Myo6, Ntrk2, Pianp, Rgs19

Further genes annotated to more specific terms (3):
- Kcnj8 (potassium inwardly-rectifying channel, subfamily J, member 8)
- Nf1 (neurofibromin 1)
- Pak1 (p21 (RAC1) activated kinase 1)

Identifier: GO:0014047
Parent terms: is a dicarboxylic acid transport; is a acidic amino acid transport; is a secretion by cell; is a nitrogen compound transport
Child terms with annotated genes: glutamate secretion, neurotransmission (3)
